Organism: Homo sapiens
Source: Enrichr library Rummagene signatures
Set type: gene sets mined from supplementary tables of open-access papers
Resource: https://rummagene.com/

Labelled up (960):
MBNL1, VWC2L, HOXC4, PPFIBP2, PLXNC1, KCNK5, EFS, NTRK2, AKR1C4, SIPA1L1, PRDM8, SORBS2, LIMCH1, PCDHB9, CNTFR, DDX39A, DCX, LRRC17, ST8SIA4, ATL1, RAI1, NOVA1, RPS6KA3, RANBP17, TLR4,
KLHDC8B, IRS2, ZBTB18, TRIM43B, BACH2, NDUFS4, NUP93, GPR17, PEBP1, ZFHX3, RGS9, ZNF536, PLCL1, VEPH1, CNGA3, GRID1, B4GALNT4, KIF16B, NDST4, TRIM49, GLDC, IFNA17, LAMA4, PDE4DIP, ZBTB38,
DMRTA2, DMD, RFPL4AL1, B3GNT5, AKR1C1, ZIC4, UACA, GSDMA, P2RY1, SNTG1, LHB, WNT5A, PCDHB14, DUSP16, KCNK2, MARCHF10, HMGCS1, ZNF670, NPVF, POU6F2, GPM6B, ASXL3, GRID2, RP1, PHC2,
HOXA7, DHRS2, POSTN, ST6GALNAC4, GBX2, RASGEF1B, TTBK1, TUBA1C, INSM1, CNTN6, AFF3, PCDHB12, ANK3, XYLT1, FGD3, SPATA31A3, COL2A1, CADM1, RFPL2, PCDH19, ETS1, CEP44, DTNA, VEZF1, NUDT8,
CRISPLD1, DLL1, NDP, ZCCHC18, SOX8, ATP10B, NACAD, NOVA2, STAG2, ZNG1B, TYRP1, FOXD4L3, GLI3, PIK3R3, INHBB, DAB2IP, PCDH18, SMIM18, AKAP6, LDLRAD4, ZNF532, RAB6A, PAX5, EYA1, TLR3,
CLASP2, PLP1, PARP11, ITPRID2, SPRY1, DTX4, ELAVL2, DCC, UBQLN2, LIMK2, SAMD11, SFRP2, NLGN3, MID1, PRPS1, PCYT1B, AGR3, PDE4D, MAPK10, MSX1, IRX3, CDC14C, SNX32, ROPN1B, DRP2,
JMJD7-PLA2G4B, IFNA2, MKRN3, MYT1L, EFCC1, TERF2IP, IFRD1, ARL4C, AKAP13, BCKDHB, FABP7, IFNA10, PLEKHG1, IGFBP2, HNRNPA1L2, WSCD1, LHFPL6, POU3F1, GATAD2B, GALNT17, LRRN3, CXCR4, NFIX, PMFBP1, MARCKS,
FGF14, JOSD2, ATOH8, VAMP3, PTGFRN, SH3RF2, ZMAT4, IFNA16, EMP1, RIMBP2, IFNA4, PCDHB10, ERBB4, ASCL1, MN1, PLXNA4, TRIM49D1, PCDHB11, KIRREL3, WDR49, RGMA, ADGRB3, SMPX, CSRNP3, GLRA1,
PRICKLE2, WDR44, FGD4, MCF2L, CLIP4, BEND2, ADPRHL1, IFNA5, KLHDC8A, ARL4A, NHLH1, THOC2, NEK7, RFPL4A, RAD51AP2, MEST, CPA5, SKOR1, TRIM69, ZNG1E, PCDHGC5, SLC6A8, HAND2, GLRA2, GUCY1A1,
TTYH1, SCML4, ADAMTSL1, IQSEC3, ZFP36L1, PCDH15, RPRM, PLA2G4B, IFT74, CDH20, RAPGEF5, SKIDA1, SPATA31C2, ZNF521, CNTNAP3B, IL17RD, ANO4, TRIM77, DARS1, AKR1C3, LRRC4C, PMEPA1, PLCXD1, SPATA31A5, PHACTR3,
CGB7, SLC28A3, HOXD3, NFKBIL1, RAD54L, SORCS1, PLEKHA5, MC4R, ACTL6B, TRIM51, FOXD4, ARX, GADD45G, ANGPT1, LONRF3, CDKN2C, SLC25A53, LRRC4B, MXI1, CCDC182, NCOR2, CALCRL, CNTN1, SLC28A2, TRIM64B,
KLHL35, RENBP, SNURF, SPATA31A7, TOX, DLX2, ROBO1, ATF7IP, TRIM44, PNLIPRP2, DGKK, GASK1B, FGF9, VANGL2, MEGF9, PROM1, SLC9C1, MMRN1, LRRC55, LRRTM2, CBX8, RUNX1, EFNB1, IGFL4, RFPL1,
KIF26B, NRP1, FMN2, SRGAP3, CDKL5, MRTFB, RFX2, FZD10, SPSB4, ZNG1A, MTTP, GALNT5, GNG2, CDC14B, MCTS1, MBNL2, MAGEL2, CREB5, PCDH8, VPS37B, PPP1R14C, GLI2, SMOC1, FAM47E, ALKBH2,
TRIM49C, TPTE2, ZNF333, SASH1, KANK1, CRB2, FAM110C, POU4F2, SMIM10L1, HTR2A, ULK4, KCNJ6, TCF7L2, MED30, FOXK1, TRDMT1, OTULINL, ADGRL2, ABAT, CDH19, SPIN4, FAT3, BTBD17, CRB1, COL3A1,
CGB8, FOXD4L5, CREM, IGFL2, ANKRD28, CDK5R1, IQSEC1, PRKCZ, LRRTM3, FOXP1, CYTH1, PKNOX2, SPATA31C1, LCLAT1, CGB5, BMP6, BMP5, HNRNPUL1, MYT1, ST8SIA1, NHSL1, PDZRN3, IFNA13, AKT3, RBFOX2,
MEIS1, APC2, SYP, SELENOM, ZNF608, MTSS1, PAX7, NR2F2, SPAG6, IRF2BPL, SOSTDC1, ASB4, PRRG4, LASP1, FIBIN, FBXW7, NCOA2, RUBCN, PTN, LFNG, GNG11, CTNNA2, TBL1Y, OPRK1, SVOP,
SYT5, TLE4, RFPL3, TMC3, GRAPL, ZFPM2, PTPRD, TRIM64C, VGLL4, HOXD8, ZNF208, DLG3, LMO1, ROBO2, PHF6, KLF4, FAM47E-STBD1, ADGRL3, ACADVL, CACNB4, PURG, DPYSL4, ARHGAP23, BMPR1B, GRIN3A,
IRX5, GFRA1, COL9A1, PSD3, DDR1, SH3BP4, RABGAP1L, PALS1, PIPOX, CDH8, SLC25A43, PRKAG2, MACF1, CUL7, TENM2, LMO3, EVX2, CNPY1, ARHGAP12, RCAN1, TRIM49D2, PNMA2, STARD13, MMS22L, RFTN2,
TACC2, CPEB3, POU2F1, BTG2, ADGRA1, FREM1, CDH2, AASDH, PALMD, SNRPN, SHC4, HOXD9, DNAJC12, FAT4, TBX2, OR10G3, SPATA31A1, RAPGEF2, GSE1, SYNE1, MAF, NCALD, SYT11, IFNA6, ZBTB16,
GDF6, NMNAT2, SETBP1, CGB2, UFL1, PDE4B, NTN1, DRD3, SOX3, KIF5C, ZCCHC12, IFNA8, SMARCA2, ENC1, L1CAM, GPR137C, EN2, UBALD1, MXRA8, CDON, NRXN2, PGRMC1, ERCC6L, NOTCH3, TRIM49B,
EPS8, AKAP4, HIVEP2, CRYL1, TFAP2B, AZIN1, VAX2, PDE1A, PLCH1, TBC1D25, TXNDC16, MTUS2, ANXA1, SCHIP1, FOXD4L1, SMAD2, LRIG1, ROPN1, DIRAS2, FOXD4L4, CDKN2AIP, ARHGEF26, BCAS3, MEGF10, IGFBPL1,
SPATA31E1, PDGFC, SPATA13, PUF60, STOX2, RTP4, NKAIN3, TRIM51G, TP53INP1, LGI1, CHRNA4, FGFBP3, CDH6, SH2D3C, LIX1, PPARGC1A, TNS3, TMCC1, LMBRD1, FOXD2, NYAP2, FRMD4A, TRIM9, SMO, PLEKHA6,
RHEB, ALKAL2, BNC2, BCL2L13, CLCN3, TCF7L1, EBF1, ALK, DLK1, STIM2, ZNF709, CDH18, CELF2, LRATD2, NEUROD1, IFIT3, CYP26B1, SCG2, BOC, SPRING1, ELAVL3, STMN4, ZNG1C, HOXB4, NSRP1,
ZIC1, CFAP20, DLX1, CYTH3, TPP1, MDGA2, CSMD3, IGFBP7, THRA, LMX1B, SCN1A, ST18, TBL1X, SLC10A7, DPYSL5, FOXL1, POU3F2, VPS37D, AJM1, AKAP7, ARID4A, ABCA1, SLC35G1, IRF7, IRS1,
SYNE2, S1PR1, RGS16, IGFBP5, SLC36A4, CRYGN, ANKRD6, GRB10, PPP1R21, ZNF729, NDRG4, NAALAD2, SLC4A4, ALLC, AMER2, PRTG, GPR173, KCNK10, HEY1, CMKLR2, SPATA31A6, LRRTM4, CHD9, NRXN1, CNTN2,
PLXNA2, SCEL, CLCN5, ANGPTL1, CAMK2N1, TXNIP, EPHB1, PLXNB2, CFAP276, ACKR3, EN1, MYO9B, ARID5B, LAMP2, FARSB, EPHB3, FAM181A, MIMS2, ELAPOR2, COMMD3-BMI1, SHROOM3, CADM3, PCDHB16, CDKN2A, MGA,
LRFN5, SMPDL3A, HNRNPA1, KATNIP, FAM86B1, TNN, NCKAP5, PRDM12, AKR1C2, ZNF878, CNTNAP3C, NEBL, LHX9, NOL4, LRCOL1, MLLT1, SYCP2, VCAM1, BCAN, SMARCD3, RAB6C, LINGO1, SLC7A3, B3GALT2, SEPTIN3,
SCRG1, SPRY4, SLC35A2, NPAS3, ADAMTS7, CHRNA1, SOX2, RALYL, ZNF316, CDH10, ARHGEF10, JARID2, RGS12, MAP6, PGAP1, ATP6V1H, ANKRD17, RHOJ, RMP64, LRP2, CNTNAP3, TFAP2A, HES5, UNCX, RBMS3,
ARHGAP22, POU5F2, PCDH17, TMEM100, BMF, ADK, RUFY3, CGB3, PWWP3B, SOWAHB, CCN2, ADCYAP1, PBX1, TTC7B, ENPP2, TUBA1A, GRIA2, NRCAM, CPA2, FAM86B2, MPZL3, CTNND2, GJA10, TMEM121, ANKS1B,
GPSM1, SCN3A, GRIN2D, ARHGEF9, PTX3, GREB1L, ZC3H12C, ATF3, SLITRK2, NEFM, STOML3, SEZ6, BRINP3, QKI, IDS, SLC38A3, UNC5C, PYGO1, ZNG1F, TPTE, EPS15, NFE2L3, ZNF704, EPHA4, SCRT2,
CHN2, WNT7B, TOX3, RASAL2, NRXN3, NEDD9, KCNB2, PDZRN4, HOXB8, GALM, TANC2, TMEM38B, RAB6D, SOX5, LIFR, REV1, EPHA3, PIK3IP1, POU3F4, NAV2, CCDC80, GAS2L3, POU3F3, CALCR, PRAG1,
FZD3, ARHGEF12, CALHM5, KIF1B, IER5L, HOXB1, PDE10A, LTBP2, ZNF784, CNTRL, RGS4, EEF2KMT, USP51, CHRNA9, TREX1, AP3M2, BHLHE23, KLHL5, SMPD3, NLGN4X, PHYHIPL, KCNQ3, INPP4B, SYBU, NLGN4Y,
CGB1, CHAT, KPNA1, ID4, EDNRB, ZBTB20, SHD, BHLHE22, FGF10, RFX4, AGO3, FLRT3, PAX6, PTK2, TCF12, DOK6, TFDP2, GRIA1, PRSS56, KSR2, SOX21, HNRNPA1L3, DEGS2, SEMA3C, ZIC2,
CXXC4, CELSR2, TNFRSF19, MAP2, ZNF107, DLG2, TRIM43, NEUROD4, ADARB2, RERE, ZNF334, BCOR, RGS3, SCRT1, S100B, IFNA1, PCBP4, PID1, HES1, GPR101, FST, FZD1, KLHL13, SMARCA1, TMEM161B,
SRRM4, SLC25A25, MIEN1, CDKN1C, DCLK2, IFNA21, NTM, VRK2, PALLD, GRAP, TMEM132C, SLC20A2, ATOSA, DPYSL2, OSCP1, TRIM64, ANK2, UBIAD1, GPM6A, HOXA9, VXN, ZNF124, NRG1, PGD, NCAN,
RUSC2, TSPOAP1, CCDC71L, AGAP1, TNRC18, SLC27A3, PRSS8, SRRM3, ADGRG1, FOXP2, CIPC, SRPK2, CELF3, MEIS2, TMSB4X, SOX11, SLC45A1, ZNF136, TCIM, HOXA2, ATP2C1, IFNK, HOXA6, RADX, FOXD4L6,
RUFY4, DAB1, PCDH9, ZNF91, CNKSR2, TMCO5A, MAPRE3, CWH43, IFNA14, NSG2, GSX1, CALY, NFIA, UBE2QL1, STK38L, RND3, CHMP6, CPEB1, SOX9, CEMIP2, RGS20, FAM89B, CNTN3, ZNF99, TMTC2,
SLC18A3, UPRT, EIPR1, ARHGAP21, MTUS1, USP9X, EBF2, BMI1, GDI1, IGFL3, MGST2, TMEM236, FLNA, EGLN3, TAGLN3, IRX2, DDX18, BCHE, CRMP1, PAX3, SOX1, ATIC, DNAJC1, BBC3, GPR85,
LRRC4, SLIT1, NDN, IFNA7, AKNAD1, RND2, UBASH3B, NFIB, HDAC9, ALPK2

Gene list: PMC4387713-supp Gad.255984.114 Table S5.xlsx-S5B-Up H3K4me3 DPY30 KD-Unnamed 12
Study: PMC4387713
